Jacobsen Distal 11q Deletion Syndrome
Homo sapiens, DisGeNET, all sources

UMLS: C0795841
Class: Disease or Syndrome

Score 0.3 or more (1):
FLI1

Score 0.1 to 0.3 (1):
ETS1

Score below 0.1, mostly text-mined (26):
CBL KIRREL3 FLII AFF2 JAM3 UBR1 CCND1 CTBP2 FMR1 IGF1 JBS MYCN MYH10 NDP NPHP1 NRGN TECTA FZD4 BARX2 RPGRIP1L NTM AHI1 PACC1 CC2D2A TMEM67
BSX
